Paroxetine
Homo sapiens, Harmonizome dataset CTD Gene-Chemical Interactions

A benzodioxole that consists of piperidine bearing 1,3-benzodioxol-5-yloxy)methyl and 4-fluorophenyl substituents at positions 3 and 4 respectively; the (3S,4R)-diastereomer. Highly potent and selective 5-HT uptake inhibitor that binds with high affinity to the serotonin transporter (Ki = 0.05 nM). Ki values are 1.1, 350 and 1100 nM for inhibition of [3H]-5-HT, [3H]-l-NA and [3H]-DA uptake respectively. Displays minimal affinity for alpha1-, alpha2- or beta-adrenoceptors, 5-HT2A, 5-HT1A, D2 or H1 receptors at concentrations below 1000 nM, however displays weak affinity for muscarinic ACh receptors (Ki = 42 nM). Antidepressant and anxiolytic in vivo. (Chemical Entities of Biological Interest Ontology, CHEBI_7936)

Link: http://ctdbase.org/detail.go?type=chem&acc=D017374
Set type: chemical
Association: gene-chemical associations by manual literature curation
Measurement: association by literature curation

Genes (27):
MAPK3, KCNJ6, STAT3, ABCB1, SOD2, KCNJ3, PPBP, EGFR, ABCC2, MAPK8, PTGS2, BDNF, CYP2D6, SLC22A2, DBH, SLC6A4, INS, IRS1, PF4, TNF, HTR2A, KCNJ5, DDAH1, GLUD1, HTR2C,
CASP3, MAPK1
